Organism: Caenorhabditis elegans
Source: WormEnrichr library Coexpression Predicted GO Cellular Component 2018
Set type: genes predicted for the term from their co-expression with genes already linked to it

Genes (49):
smc-4, pold-1, mre-11, mcm-2, hcp-4, top-2, npp-10, mes-4, plk-1, dna-2, rcor-1, scc-1, nasp-2, orc-1, ulp-2, hsr-9, act-2, zen-4, ubq-1, sumv-1, isw-1, tim-1, wdr-5.3, pig-1, efl-1,
spd-2, wago-1, sep-1, meg-4, icp-1, hrde-1, mcm-4, hira-1, him-1, zyg-12, hcp-1, ifet-1, rga-3, mex-1, pole-1, lex-1, gld-3, wee-1.3, cpb-3, cyk-4, ani-1, mcm-3, dscc-1, glp-1

Set: spindle (GO:0005819)
